Organism: Homo sapiens
Source: Harmonizome dataset HMDB Metabolites of Enzymes
Set type: metabolite
Association: protein-metabolite associations by manual literature curation
Measurement: association by literature curation

Genes (34):
APOA5, MGLL, PNPLA4, CPT1B, CD36, DGAT2, LIPC, CPT1A, CES1, MOGAT2, APOA4, APOC3, CPT2, APOB, PNLIPRP2, LIPF, MOGAT1, MOGAT3, LPL, CETP, PNPLA3, APOA1, PLB1, APOE, LIPA,
SLC27A1, LIPG, PNLIPRP1, DGAT1, P4HB, CEL, LIPE, PNLIP, MTTP

Gene list: TG(22:5(4Z,7Z,10Z,13Z,16Z)/22:0/18:4(6Z,9Z,12Z,15Z))
Link: http://www.hmdb.ca/metabolites/HMDB54951
